protein transport by the Tat complex
Arabidopsis thaliana, Gene Ontology annotations

The process in which folded proteins are transported across cytoplasmic membranes of bacteria and membranes of organelles derived from bacteria (chloroplasts and mitochondria) by the TAT complex.

Identifier: GO:0043953
Synonyms: twin-arginine translocation pathway
Parent terms: is a protein transmembrane transport
Aspect: biological process
Evidence codes: IBA biological aspect of ancestor; IEA electronic annotation

Genes annotated directly (4):
- AT5G28750 (Bacterial sec-independent translocation protein mttA/Hcf106): involved in, IEA; IBA
- APG2 (Sec-independent periplasmic protein translocase): involved in, IBA
- YMF16: involved in, IBA
- HCF106 (Bacterial sec-independent translocation protein mttA/Hcf106): involved in, IEA; IBA
